microRNA: mmu-miR-6368
Species: Mus musculus
Database: DIANA-TarBase v9

Targets supported by HITS-CLIP (1):
Cdk2ap2
